# nucleobase transport

Organism: Gallus gallus
Source: Gene Ontology annotations
Aspect: biological process
Evidence codes: IEA electronic annotation

The directed movement of a nucleobase, any nitrogenous base that is a constituent of a nucleoside, nucleotide, or nucleic acid, into, out of or within a cell, or between cells, by means of some agent such as a transporter or pore.

Genes annotated directly (2):
- SLC29A3 (solute carrier family 29 member 3): involved in, IEA
- SLC29A1 (solute carrier family 29 member 1): involved in, IEA

Further genes annotated to more specific terms (3):
SLC23A3, SLC28A3, SLC43A3

Identifier: GO:0015851
Synonyms: nucleobase transmembrane transport
Parent terms: is a nitrogen compound transport
Child terms with annotated genes: purine nucleobase transport (5); pyrimidine nucleobase transport (3)
